GO0032808 lacrimal gland development
Rattus norvegicus, miEAA, miRWalk GO mature

microRNAs (1):
- rno-miR-494-3p
